Gallbladder Neoplasms
Homo sapiens, Harmonizome dataset CTD Gene-Disease Associations

Link: http://ctdbase.org/detail.go?type=disease&acc=MESH:D005706
Set type: disease
Association: gene-disease associations by manual literature curation
Measurement: association by literature curation

Genes (20):
BCL2, ERBB4, ERBB3, ERBB2, KEAP1, EGFR, TP53, UCHL1, KRAS, ABCC2, RGS2, THBS1, SP3, ID1, AGR2, CSRP3, H1-0, ERCC2, TEK, EGR1
